CTBP1 (C-terminal binding protein 1)
Homo sapiens, RegNetwork

Targets (42):
- ZFPM2 (zinc finger protein, FOG family member 2)
- NRIP1 (nuclear receptor interacting protein 1)
- SIN3A (SIN3 transcription regulator family member A)
- BMPR2 (bone morphogenetic protein receptor type 2)
- CREBBP (CREB binding lysine acetyltransferase)
- TCF7 (transcription factor 7)
- HDAC2 (histone deacetylase 2)
- KAT2B (lysine acetyltransferase 2B)
- HDAC1 (histone deacetylase 1)
- TGIF1 (TGFB induced factor homeobox 1)
- KRT18 (keratin 18)
- RBPJL (recombination signal binding protein for immunoglobulin kappa J region like)
- IKZF1 (IKAROS family zinc finger 1)
- KLF12 (KLF transcription factor 12)
- TCF7L1 (transcription factor 7 like 1)
- RBPJ (recombination signal binding protein for immunoglobulin kappa J region)
- NOS1 (nitric oxide synthase 1)
- ZEB2 (zinc finger E-box binding homeobox 2)
- LEF1 (lymphoid enhancer binding factor 1)
- HTT (huntingtin)
- BRCA2 (BRCA2 DNA repair associated)
- RB1 (RB transcriptional corepressor 1)
- EP300 (EP300 lysine acetyltransferase)
- CBX4 (chromobox 4)
- ZEB1 (zinc finger E-box binding homeobox 1)
- FOXP1 (forkhead box P1)
- TCF7L2 (transcription factor 7 like 2)
- CTBP2 (C-terminal binding protein 2)
- APC (APC regulator of Wnt signaling pathway)
- RBBP8 (RB binding protein 8, endonuclease)
- BRCA1 (BRCA1 DNA repair associated)
- ACTL6B (actin like 6B)
- CLDN7 (claudin 7)
- MECOM (MDS1 and EVI1 complex locus)
- ELK3 (ETS transcription factor ELK3)
- PNN (pinin, desmosome associated protein)
- CTBP1 (C-terminal binding protein 1)
- EEF1D (eukaryotic translation elongation factor 1 delta)
- RUNX1 (RUNX family transcription factor 1)
- ELAC2 (elaC ribonuclease Z 2)
- HDAC9 (histone deacetylase 9)
- HIC1 (HIC ZBTB transcriptional repressor 1)
